TG(20:4(5Z,8Z,11Z,14Z)/18:2(9Z,12Z)/22:6(4Z,7Z,10Z,13Z,16Z,19Z))[iso6]
Homo sapiens, Harmonizome dataset HMDB Metabolites of Enzymes

Link: http://www.hmdb.ca/metabolites/HMDB10530
Set type: metabolite
Association: protein-metabolite associations by manual literature curation
Measurement: association by literature curation

Genes (26):
- PLB1 (phospholipase B1)
- MOGAT3 (monoacylglycerol O-acyltransferase 3)
- LIPF (lipase F, gastric type)
- PLIN4 (perilipin 4)
- PNPLA2 (patatin like domain 2, triacylglycerol lipase)
- MTTP (microsomal triglyceride transfer protein)
- CEL (carboxyl ester lipase)
- PNPLA3 (patatin like domain 3, 1-acylglycerol-3-phosphate O-acyltransferase)
- LIPC (lipase C, hepatic type)
- LIPG (lipase G, endothelial type)
- MOGAT1 (monoacylglycerol O-acyltransferase 1)
- DGAT1 (diacylglycerol O-acyltransferase 1)
- PNLIPRP3 (pancreatic lipase related protein 3)
- PNLIP (pancreatic lipase)
- PNLIPRP1 (pancreatic lipase related protein 1)
- MGLL (monoglyceride lipase)
- DGAT2 (diacylglycerol O-acyltransferase 2)
- PNLIPRP2 (pancreatic lipase related protein 2 (gene/pseudogene))
- LIPE (lipase E, hormone sensitive type)
- MOGAT2 (monoacylglycerol O-acyltransferase 2)
- LPL (lipoprotein lipase)
- PNPLA4 (patatin like domain 4, phospholipase and triacylglycerol lipase)
- APOC2 (apolipoprotein C2)
- P4HB (prolyl 4-hydroxylase subunit beta)
- GPAT3 (glycerol-3-phosphate acyltransferase 3)
- CES1 (carboxylesterase 1)
